abnormal magnesium ion homeostasis
Mus musculus, Mouse Genome Informatics, Mammalian Phenotype annotations of single-gene genotypes

anomaly in the processes involved in the maintenance of an internal equilibrium of magnesium ions within the body or between a cell and its external environment

Identifier: MP:0011979
Parent terms: is a abnormal ion homeostasis
Child terms with annotated genes: abnormal magnesium level (49)

Genes whose perturbation gives this phenotype (3):
- Nipal4 (NIPA-like domain containing 4): Nipal4<tm1Akih>/Nipal4<tm1Akih> PMID:29174370
- Slc41a3 (solute carrier family 41, member 3): Slc41a3<tm1a(KOMP)Wtsi>/Slc41a3<tm1a(KOMP)Wtsi> PMID:27349617
- Trpm7 (transient receptor potential cation channel, subfamily M, member 7): Trpm7<tm1Agry>/Trpm7<+> PMID:21045827

Further genes annotated to more specific terms (47):
Prkab1 Cldn16 Bbs4 Casr Serinc3 Cnnm4 S100b Lonrf3 Slc12a3 Abhd16a Gmds Selenok Cyb561 Pfn1 Cul3 Tead3 Dclk1 Dbn1 Dynlrb2 Chd7 Rhbdf2 Ints12 Xk Slc12a1 Slc25a21
Dusp26 Dph6 Ifih1 Stk39 Cnnm2 Akr1b1 Trpm6 Nr0b1 Scg5 Trrap Kel Cxcr2 Kcne2 Trmt10a Cdk14 Sgms1 Slc2a9 Zmynd8 Wnk4 Klhl18 Calca Slc20a2
